# abnormal dorsal/ventral axis specification

Organism: Drosophila melanogaster
Source: FlyBase phenotype annotations (phenotypic class, or the anatomical structure affected)
Aspect: phenotypic class

Phenotype that is any abnormality in dorsal/ventral axis specification (GO:0009950). 'dorsal/ventral axis specification' is defined as: 'The establishment, maintenance and elaboration of the dorsal/ventral axis. The dorsal/ventral axis is defined by a line that runs orthogonal to both the anterior/posterior and left/right axes. The dorsal end is defined by the upper or back side of an organism. The ventral end is defined by the lower or front side of an organism.'

Genes whose perturbation gives this phenotype (1):
- dl (dorsal): dl<1> (dominant, embryonic stage, maternal effect, heat sensitive) PMID:24009508

Identifier: FBcv:0000324
Synonyms: dorsal/ventral axis specification defective
Parent terms: is a abnormal axis specification
